Organism: Rattus norvegicus
Source: Alliance of Genome Resources disease annotations
Evidence codes: IEA electronic annotation

Associated genes (1):
- Zfp423 (zinc finger protein 423): implicated via orthology, IEA based on ZNF423 (Hsa)

Disease: nephronophthisis 14
A nephronophthisis that has material basis in homozygous mutation in the ZNF423 gene on chromosome 16q12.1.
Identifier: DOID:0111122
Synonyms: NPHP14
Parent terms: is a Joubert syndrome; is a nephronophthisis
